Gene set: KLF11
Species: Homo sapiens
Database: Harmonizome dataset Pathway Commons Protein-Protein Interactions
Description: Kruppel-like factor 11. The protein encoded by this gene is a zinc finger transcription factor that binds to SP1-like sequences in epsilon- and gamma-globin gene promoters. This binding inhibits cell growth and causes apoptosis. Defects in this gene are a cause of maturity-onset diabetes of the young type 7 (MODY7). Three transcript variants encoding two different isoforms have been found for this gene. [provided by RefSeq, Apr 2010] (NCBI Entrez Gene Database, 8462)
Link: http://www.ncbi.nlm.nih.gov/gene/8462
Set type: interacting protein
Association: protein-protein associations from low-throughput or high-throughput protein-protein interaction data
Measurement: association by data aggregation

Genes (16):
- APH1A (aph-1A gamma-secretase subunit)
- ATXN1 (ataxin 1)
- CBX1 (chromobox 1)
- CBX3 (chromobox 3)
- CBX5 (chromobox 5)
- CLU (clusterin)
- ELAVL1 (ELAV like RNA binding protein 1)
- EP300 (EP300 lysine acetyltransferase)
- HDAC1 (histone deacetylase 1)
- HNF1A (HNF1 homeobox A)
- HTT (huntingtin)
- MAPK1 (mitogen-activated protein kinase 1)
- SIN3A (SIN3 transcription regulator family member A)
- TIMM13 (translocase of inner mitochondrial membrane 13)
- UBC (ubiquitin C)
- YWHAZ (tyrosine 3-monooxygenase/tryptophan 5-monooxygenase activation protein zeta)
